mitochondrial membrane
Homo sapiens, Harmonizome dataset GO Cellular Component Annotations 2023

Either of the lipid bilayers that surround the mitochondrion and form the mitochondrial envelope. (Gene Ontology, GO_0031966)

Link: http://amigo.geneontology.org/amigo/term/GO:0031966
Set type: cellular component
Association: gene-cellular component associations from curated gene annotations
Measurement: association by literature curation

Genes (541):
UQCC6 UCP2 MTCO2P12 MRPL22 COX7C BNIP3 COX16 MRPL10 MRPL21 SQOR PMPCB NDUFV3 SLC29A3 BAK1 TMEM70 MRPL35 FUNDC1 SAMM50 MRPL36 MPC1L SLC25A21 HADHB AGPAT4 PRODH SLC22A14
SLC27A1 RHOT1 BNIP3L HADHA AGPAT5 MRPS11 VDAC2 ACSL4 CIBAR1 COX11 COA3 OPA1 DMAC1 ATP5MGL NDUFA2 CLPX CPT1B CYB5A COQ9 GPD2 NDUFA8 HSD3B2 PLSCR3 MRPL51 COX7A2L
NDUFA1 TTC19 TOMM70 TSPO MRPL1 NDUFAF1 SRC SLC25A38 NDUFB3 IMMP2L PHB1 COX18 CYB5B GPER1 PLA2G4C PTCD3 BNIP1 ACADM CYP27B1 DNAJC19 STOML2 TIMM9 RHOD HIGD1A MTG2
MRPS15 ACAD11 NDUFAB1 NDUFB11 MRPS23 MTFP1 MFF NGRN CPT1A HAX1 SLC25A10 ECSIT SLC25A37 TMEM65 TOMM40 ATP5PO MRPS5 NDUFB1 CLU FOXO3 ZNFX1 COQ5 NDUFA7 PARL ABCB10
MRPL58 SLC30A2 MFN1 ATP5MF SLC25A32 NDUFS6 MTLN PLA2G4B MPC2 MRPL50 ATP5MG IRGM MRPS6 MAOA MSTO1 NDUFB2 COX7B COX10 HSPD1 MRPS18B MRPS26 HSP90B2P TMEM11 VDAC3 HCRT
RTN4IP1 MICOS13 COA1 GALK2 TMBIM6 ATP5PD MRPL23 BOK CISD2 TIMM50 UQCRQ MRPL41 CYP11A1 UQCRFS1 NDUFA9 BCL2L11 STMP1 DNM1L SLC9B2 ATP5MC1 UQCC2 MGARP COX4I1 SPIRE1 TOMM7
MRPL47 MUL1 SFXN2 MTARC1 IMMP1L ATP5F1C TIMM17B BCL2 SDSL AIFM3 FATE1 MARCHF5 SLC25A4 MRPS16 KGD4 UBB SEPTIN4 SLC25A11 COX5A MCL1 ALPL UQCC4 CISD1 ASPNAT MCUB
TIMMDC1 NDUFA10 RMDN3 UCP1 MRPL57 PLA2G4A UQCRB APOO VPS13C COX5B MCU SLC44A2 SDHC MRPL11 RAC2 NDUFA3 PLD6 LDHB MRPL39 MRPL12 NDUFS3 OGDH MRPL38 UQCRC2 VPS13A
MRS2 CYP11B1 LRRK2 VDAC1 SPG7 MRPL3 NDUFAF2 MRPL55 ARMC12 KMO HK2 PSEN2 MRPL52 MAIP1 SLC25A3 ATXN3 SLC30A9 ATP5ME HMOX1 MCUR1 TIMM29 SLC25A14 CHDH GNPAT MICU2
BID MRPS17 SLC25A28 SLC25A12 MRPS10 SPATA19 TOMM34 HINT2 MRPL42 MPV17 TMEM14DP MTERF3 UQCC1 MRPL44 MTG1 TAMM41 COX6B1 PIGBOS1 NDUFA13 SLC25A22 GPAM SLC25A1 MRPS28 TAFAZZIN NDUFAF4
MRPL49 PGAM5 MRPS2 GDAP1 CYP1A1 TOMM22 OMA1 MRPL24 MRPS18A YME1L1 CYP24A1 ATP5F1E SLC25A27 RAF1 NDUFAF6 AFG3L2 AGK COASY NDUFB4 ULK1 CPT2 SCO2 TUFM PMAIP1 TMEM186
MRPL28 TMEM223 CYC1 ATP5PF HSD3B1 RPS3 CRLS1 IFI6 GCAT MRPS31 AQP8 UBA52 BCL2L1 SLC22A3 QTRT1 TIMM10 SPART MIEF2 CABS1 ATP5F1EP2 NDUFB9 MRPS22 SLC25A19 MPV17L2 SMDT1
SMIM20 SLC25A26 COX15 AMBRA1 FLVCR1 DHFR2 KIF28P MRPL16 SFXN1 UQCC5 MRPL20 SDHA MRPS34 KRAS PPP2R2B BCL2A1 FOXRED1 NDUFB7 ACSL1 DAP3 COQ7 DHODH MRPL14 PMPCA COQ3
CYB5R3 FZD9 MRPS7 SLC25A13 SLC25A6 RAB32 MRPL37 TIMM44 MRPL17 SYNJ2BP ACACB PGRMC1 BCS1L MRPS33 C19orf12 UQCR11 GPAT2 SLC25A5 DMPK MRPL13 SLC44A1 MIMS2 LYRM7 GADD45GIP1 SDHB
OXA1L TMEM177 MRPL4 ATP5F1A RNF144B COQ4 NDUFA11 TMEM14EP UQCR10 ATF2 LPIN1 PSEN1 TOMM5 MRPL45 BPHL SLC8A3 NDUFA12 UCP3 ATP5MC2 MAOB MRPL43 BCL2L10 ATP5MJ MRPL27 NDUFV2
LETM1 UQCRH EXOG UQCC3 SLC8B1 NDUFB5 MRPL2 SLC25A33 IFI27L2 TIMM17A RHOT2 PLEKHN1 NDUFB6 SLC25A18 MRPS27 PDE2A TMEM160 PRICKLE4 COXFA4 COQ2 NME4 NDUFB8 MTCH2 SCO1 ABCD1
MRPL53 VRK2 MRPS12 TIGAR MYO19 PINK1 NDUFC2 MTX2 MRPS9 LGALS3 ATP5MK BAD BAX SLC25A15 MRPL33 SDHD MRPL19 DMAC2L MRPL40 TIMM10B SLC25A16 TYMS MRPS25 ATP5PB MPC1
ABCB6 ABCB8 BCL2L2 FLVCR2 NDUFC1 CCDC51 ATCAY TMEM14B AFG1L NDUFS5 MRPL34 FECH ATP5MC3 PGS1 MRPL46 MICU1 NDUFA6 EFHD1 RPS27A IFI27 MRPL54 COX6A1 FIS1 TMEM126B NIPSNAP2
AIFM1 CASP8 MICU3 EXD2 MRPL30 ETFDH ALAS2 TMEM14A ATAD1 NDUFV1 DNAJC30 ACADVL ADCK1 MRPS21 STING1 MRPS18C SHMT2 MYOC RCC1L AOC1 ABCB7 SLC25A2 NDUFS4 ENDOG RDH13
ACSL3 CHCHD3 SLC18A1 L2HGDH NLRX1 MIEF1 SLC25A51 MRPS30 COX6C UQCRC1 COX8A RAB11FIP5 NDUFAF3 IMMT SLC41A3 ALDH18A1 TIMM23 TIMM22 MRPS24 CKMT2 NDUFB10 QTRT2 SLC25A29 MRPL48 ATAD3A
CYP2E1 IKBKE ATP5F1B STARD7 AURKAIP1 USP30 C11orf65 CHCHD6 AIFM2 MTARC2 SLC39A9 RSAD2 MFN2 GHITM CDS2 NDUFAF5 BMF CYP11B2 COQ6 SLC25A20 SLC25A46 TOMM20 MTX1 MOAP1 NNT
NDUFA5 MRPL18 MRPS14 TMEM242 MAVS PHB2 CYCS TIMM13 SPATA18 ACAD9 CKMT1A COX20 TMEM14C CHCHD1 MRPL9 ATP5F1D
